Organism: Homo sapiens
Source: KEA3, HIPPIE library
Content: binding partners from HIPPIE

Interacting proteins (5):
USP7, HDAC6, POLR2M, MCM2, TGFBR1

Kinase: MYO3A (myosin IIIA)
